Module: M14.18
Species: Homo sapiens
Database: BloodGen3 blood transcription modules
Module aggregate: A32
Method: co-expression across 16 blood transcriptome conditions

Genes (25):
- TWF2 (twinfilin actin binding protein 2)
- CTDSP1 (CTD small phosphatase 1)
- SSR1 (signal sequence receptor subunit 1)
- CPNE3 (copine 3)
- NCK2 (NCK adaptor protein 2)
- FEZ2 (fasciculation and elongation protein zeta 2)
- ENY2 (ENY2 transcription and export complex 2 subunit)
- SLC38A2 (solute carrier family 38 member 2)
- GLB1 (galactosidase beta 1)
- JARID2 (jumonji and AT-rich interaction domain containing 2)
- REEP5 (receptor accessory protein 5)
- SH2D3C (SH2 domain containing 3C)
- SMS (spermine synthase)
- SH2B3 (SH2B adaptor protein 3)
- KANSL1 (KAT8 regulatory NSL complex subunit 1)
- TPP1 (tripeptidyl peptidase 1)
- YY1 (YY1 transcription factor)
- P4HB (prolyl 4-hydroxylase subunit beta)
- AKT1 (AKT serine/threonine kinase 1)
- RPS6KA5 (ribosomal protein S6 kinase A5)
- HBP1 (HMG-box transcription factor 1)
- NFE2L2 (NFE2 like bZIP transcription factor 2)
- GPR65 (G protein-coupled receptor 65)
- CTSC (cathepsin C)
- PHIP (PHIP subunit of CUL4-Ring ligase complex)
